Organism: Homo sapiens
Source: ChEA3 tissue library, lymphatic
Content: genes co-expressed with the factor in samples of this tissue

Co-expressed genes (300):
AC004022.8, SALL3, ZNF859P, ATOH1, RP11-321E2.7, REXO1L6P, LUZP4, FAM166AP2, RP11-321E2.8, AC136352.2, NEUROD4, VN1R69P, YPEL5P3, RP11-272P10.3, RP11-321E2.9, CUL4AP1, AKIRIN1P1, UNCX, GRXCR1, RP11-447H19.2, C2orf69P3, RP11-551G24.3, SAGE2P, SOD2P1, DYNLL1P1,
AL356806.3, RP1-203P18.1, CRIPTOP2, AK4P6, AL357140.1, UBE2V1P11, CTC-575C13.4, RP11-656G20.1, MTND5P8, OR4C13, MTND1P35, RP3-481A17.1, SOX1, C18orf63, AC104131.1, OR4D9, HMGB1P46, RP11-311D14.1, CCER2, XPOTP1, ADAM24P, AC092568.1, RP11-713C19.2, OSBPL9P2, MTCO1P21,
SGO1P1, RP11-568G20.2, RP1-136J15.5, USH2A, POU4F2, RP5-837M10.1, KCTD9P3, OR7C1, KCND2, CICP9, GAPDHP24, AP000361.2, RPL18AP15, PAICSP4, VTI1BP4, RP11-552O4.2, IRX2, SHC1P1, CBLL2, RP11-25J3.2, RPS3AP39, CEACAMP11, RP11-249L21.4, KCNJ18, FAM90A17,
RP11-560B16.5, CLK2P1, RAX, EZH2P1, PTTG3P, RAC1P4, SEZ6L, BARHL1, AC009948.7, SHISAL2B, ZNF479, POU1F1, RP11-65E22.2, CDK5R2, TFAP2B, PRDX1P1, ZMAT4, PSAPL1, SNRPD2P1, SLC31A1P1, SKA2P1, RP11-160C18.2, RP11-234A1.1, KCNMB3P1, RP11-666O2.4,
RP6-159A1.2, CELF3, BCRP7, SPMAP2, MTND3P22, KRT18P20, ACTL6B, RP4-792G4.3, ELOA3BP, THAP12P1, HNRNPH1P3, DNAJB3P, CTC-441N14.4, AC016734.2, RBFOX1, BRAFP1, RP11-697H10.1, DUX4L32, RP11-20I20.1, MTCO3P43, RP11-301G23.1, SLITRK1, LRTM2, SPATA46, ESRRG,
RP11-211A18.2, TMEM25, SINHCAFP2, YWHAEP5, RP13-638C3.6, PCDH8, NACA2, RP4-614C10.1, AC005477.1, PCDHB18P, ADAM11, ASIC4, MSI1, HEPACAM2, RP13-492C18.2, TCP10L3, CHCHD2P6, FDPSP2, POLR3DP1, RP1-4G17.5, PKIB, ISL1, RPS3AP34, PANX3, TPI1P1,
SSX9P, EIF4BP2, HNRNPCP6, TTLL8, AQP10, KLHL10, RP1-99E18.2, ZIM2, CEACAMP10, SEMA3E, USH1G, CHST9, ELAVL3, CD164L2, BCO1, PCNPP5, HMGB1P11, INSM1, RP1-179P9.3, SLC13A1, SYT8, BEST2, PSG6, KRT36, RP11-475E11.9,
SLC47A2, FCN2, SLC8A2, PCLO, PBOV1, CYCSP48, CNPY1, YWHAZP4, LMOD2, LDHAL6FP, RP11-101E3.5, AHCYP4, IGFBPL1, CYP2D8P, TMEM253, RCOR2, RP11-240E2.2, RPL7P11, RGS8, CRHR2, TAC3, SPHAR, ZNF676, RPS2P48, RP11-404F10.6,
PHB1P5, MTATP6P26, ZPR1P1, ATRNL1, NRXN1, YBX1P1, NANOGP1, DPY19L2P1, CFAP61, ELAVL4, AC021106.1, RP11-529F4.1, MC2R, STK32A, RP11-79L9.2, DBF4P1, HMGN2P3, MSH4, SHC3, KCNQ2, PTPRQ, NOTUM, NPM1P35, ATP2B3, DPP10,
CHEK2P2, POU5F1P4, GRM8, FEM1A, ATF4P3, CNTNAP5, SPDYE7P, NHLH1, ALLC, YWHAZP2, RP11-369K16.1, RP11-886H22.1, C12orf56, RRM2P3, SERINC4, AC104057.1, CCDC187, RP11-488L18.1, KLF2P4, DPPA4, DLX4, PSG9, RP11-522B15.6, SRRM3, ADGRA1,
TMEM215, ACAN, REPS1, KCNH6, AC234582.1, SPATA2P1, PDIA2, KCNH7, RP11-360O19.5, HNRNPA1P15, MYO15A, TTL, HTR1F, RPH3A, PCDHB12, POU3F2, PSG1, ACRV1, TMEM240, CCNL1, TUBB8, AC145141.1, VWC2, DACH1, NUFIP1P1,
TEKT2, CPNE6, SSXP10, UNC79, SMIM18, CAVIN4, KCNB2, AC000095.9, RP11-110J1.2, ASB11, RP11-20I23.1, SPTBN4, TUBAP2, TRIM45, MYT1L, PCSK2, HINT3, COL22A1, CLEC18C, ADCYAP1, AQP4, MCOLN3, H4C12, CELSR2, RP11-389C8.1

Transcription factor: ZNF536 (zinc finger protein 536)
